Organism: Mus musculus
Source: TFLink, small- and large-scale evidence (part 2 of 3)

Targets, continued:
Shcbp1l, Ilf2, Enox2, Cenatac, Hacd3, Thap4, Mtss2, Usp19, Pstk, Ptges, Rad23b, Celsr3, Fbxl19, Foxr2, Commd3, Mast4, Brox, Fgfr1, Fhdc1, Acsm3, Mafb, Psmb1, Serpinb7, Tmco6, Adgrl2,
2310033P09Rik, Mef2a, Gcfc2, Atl3, Mettl26, Or51s1, Rab43, Chn1, Psme3ip1, Nicol1, Scube1, Arl6ip1, Coa4, Cdk7, Hook2, Snap23, Creld1, Mettl25, Zfp933, Slc44a1, Rab11fip3, Tmem74, Marchf9, Zfp879, Smim20,
Plppr3, Selenow, Thrap3, Eloc, Uckl1, Srek1ip1, Lsr, Klf3, Or1e22, Malsu1, Spout1, Pmaip1, Slc30a7, Ranbp3, Lamc3, Thsd7a, Ssna1, 4833439L19Rik, Vps35l, Fem1a, Slc16a3, Rplp0, Trim13, Tmprss5, Svep1,
Ankle1, Rapgef3, Iqcc, Nxt2, Fmn1, Hoxc11, Dcaf10, Myct1, Zfp536, Copg2, Ccna2, Chrnb3, Ppp2r3a, Mcm6, Celf4, Zap70, Crem, Traj16, Fkbpl, Aftph, Map3k4, Zfp759, Six4, Stim2, Zfp740,
Gng3, 6030452D12Rik, Sfmbt1, Dus2, Nfkb1, Pck2, Zfp729a, Mpc2, Eif5, Dmrt1, Tpcn2, Mbtd1, Tpr, Gabpb2, Btn2a2, Clpp, Katnb1, Fhip1a, Cep164, Ttc12, Pou2f2, Ganc, Washc3, Anapc4, Lonrf1,
Pfkm, Polg, Riox2, Grk6, Sh3glb1, Kcnu1, Dnajc18, Tlcd3a, Morn1, Orm1, Vrk3, Lipm, Tor3a, Ddx25, Nrxn1, Lix1, Fh1, Dclk1, Zfp790, Fem1b, Pcdhga4, Fbxo47, Gins3, Kin, Glis3,
Tmem98, Alg3, Parp2, Kdm4c, Arpc5, Cfap251, Skic2, Mapk8ip2, Prdm1, Map6d1, Topors, Btbd1, B4galt5, Rbm48, H4c1, Xrcc2, Rfx7, Ripk1, Micos10, Rnmt, Sh3gl1, Ikbke, Sfmbt2, Ap3d1, Pard3,
Tmco1, Rpl27, Fhod3, Hsd17b12, Napg, Wwp1, Uggt1, Pm20d1, Pola1, Six6, Otud1, Sympk, Rxrb, Cnnm1, Rimkla, Gpr155, Dennd6a, Men1, Fntb, Rb1cc1, Actb, Asxl3, Pcdhga12, Rps18, Pkdcc,
Tas2r138, Slc25a51, Kirrel1, Tpp2, Agrn, Pcyox1l, Anapc15-ps, Mrps31, Ube2v2, Psmc3, Setbp1, Atp6v0a1, Mrpl44, Dnajc17, Rab3a, Zfp871, Otor, Uevld, Arl16, Golga3, Vps53, Tmem258, Kif26b, Hars2, Papss1,
Relch, Lars2, Adam23, Mrnip, Grk3, Zdhhc7, Plch1, Slc30a5, Stox2, Ark2n, Mmp16, Zfp553, Tmub2, Exosc3, Zc3h13, Susd5, Dpf1, Abcb4, Ahcyl2, Gpatch2l, Snx29, Lims1, Tbkbp1, Pdzd11, Hist1h2ap,
Polr2f, Atp6v1e1, Zscan12, Zfyve19, Greb1, Plekhh3, Casz1, Sel1l, Lyg1, Yipf6, Map9, Mcat, Parp6, Zfp563, Emg1, Calca, Ddrgk1, Gc, Gtf2h3, Laptm4b, Pank4, Brk1, Usp37, Sntb2, Iglj4,
Tmem168, Relb, Cimap2, Hpcal4, Chga, Dach1, Rab2b, Gtpbp10, Hs2st1, Rdh14, Mttp, Zfp36, Map4k1, Macrod2, Rorb, Phf1, Neil3, Ifi214, Nostrin, Slc9a8, Kif13a, Fbxo34, Oas1f, Utp25, H3c2,
Acp2, Clcn5, Smpd3, Nr1i3, Hyal2, Atf7ip, Klhdc10, Agps, Ptma, Pecr, Tlr5, Mrpl28, Dnai4, Prpf3, Rmnd5a, Dnm3, Cog7, Frg2f1, Nos1, Rras, Ccnk, Nuf2, Bcl2, Ephb3, Rnf113a2,
Tbc1d22a, Ccdc97, Ppp1ca, Erp44, Mia2, Sema4c, Prim1, Dlg4, Dynlrb1, Idh3g, Timm8a1, Pkd2, Ssr4, Oma1, Rhoj, Fezf2, Triap1, Kcnh7, Myt1, Lrrc9, Cenpt, Cdk17, Slirp, Ece2, B3galt1,
Igkv8-18, Tob1, Mapk1ip1, Adsl, Mef2c, Thap1, Cpsf4l, Tubg1, Gjd2, Cd59b, Abcf1, Xkr6, Coq10b, Spef1, Ola1, Sp2, Spag16, Lyset, Slc12a6, Lgsn, Srcin1, Gm26566, Cryz, Pappa2, Ddb1,
Rnft1, Tanc1, Bean1, Ccdc92, 4933430I17Rik, Rab11fip2, Tubgcp3, Evl, Or2b4, Tpx2, Pla2g2d, Aasdh, Csnk1d, Mrpl45, Tmem200a, Cpne8, Ak9, Rbm12, Dlg3, Ctnna3, Fkrp, Ccnd2, Caml, Coro1b, Dusp19,
Sncaip, Sema3a, Eif5a2, Dpf3, Plod2, C1qtnf1, Spag5, Foxa2, Nmt2, Gpr153, Pcdha4, Mecom, Fate1, Dlgap3, Gls2, Mecr, Zgrf1, Rgl2, Uqcr11, Hyls1, Med22, Psmg2, Galt, Tmem87b, Sox17,
Slit2, Zfp27, Hbp1, Fahd1, Cdk10, Ackr3, Bnc2, Hsdl2, Flad1, Psme2, Or6c88, Twist1, Armc10, Satb2, Tmem74b, Apoc1, Dnttip2, Arhgap1, Gm49486, Odad3, Speer3, Jmjd4, Commd6, Slc7a7, Upf1,
Ap2s1, Zfp958, Nynrin, Prdm15, Pdlim1, Apex2, Etv1, Dab2ip, Pcdhb2, Chd7, Col26a1, Tet3, Chd9, Polr1h, Zcchc2, Tesl1, Porcn, Phkg1, Gnai2, Ercc3, Ptchd4, Szrd1, Psip1, Fam170a, Or10ag58,
Sgms2, Stxbp2, Ssr3, Cyp2c69, Dennd6b, Pot1b, Cyb5d1, Tmem50a, Gm42715, Ppil2, Litaf, Jam3, Aadat, Ralbp1, Tfrc, Mier2, Abhd17b, Plekha8, Zbtb44, Fads1, Zfp458, Or10ab5, Gm43552, Tshz2, Sbno1,
Mtmr6, Maea, Nup133, Or8b39, Cnn3, Sft2d1, Spry4, Washc5, Inafm2, Dcaf6, Mtrnr2l7, Chka, Zkscan5, Col11a2, Dvl3, Commd2, Zfp235, Cand2, Ndufb10, Cnpy1, Zfp91, Scg5, Polr3f, Crebrf, Ostm1,
Adamdec1, Hipk1, Scgb3a2, Zfyve27, Mfge8, Sdf4, Arhgef25, Dctpp1, Gm10720, 1110004F10Rik, Or8g34, Srcap, Msh3, Pfdn4, Ahrr, 3110001I22Rik, Larp4b, Carnmt1, Rusf1, Bltp3a, Pabpc5, Myl12b, Zcchc9, Rhbdd2, Pacsin3,
Huwe1, Stt3b, Supt5, Osbpl9, Fign, Lgals3, Mks1, Tbc1d2, Dctn3, Erc1, Cnnm2, Ubxn6, Nkx6-1, Wdr6, Rnf169, Ripor2, Spa17, Pcbd2, Tex30, Snx14, Neu1, Pmp22, Atg12, Ctif, Apc,
Lsamp, Polr3k, Sun1, Phtf2, Trmt6, Ttyh1, Mlh1, Zbtb7b, Megf9, Ntaq1, Klk7, Mettl24, Eif5a, Ccdc18, Trappc1, Slc16a7, Mrpl39, Drc3, Lipc, Ppp2cb, Aen, 4932414N04Rik, Palmd, Slc38a12, Grpel2,
Akap8l, Btbd10, Prkag1, Dlx1, Itga6, Pak4, Slc19a2, Hmga1, Ank1, Rnf44, Cacng2, Lmnb2, Srsf6, Gcdh, Tcta, Cspg5, Dnajc14, Entpd6, Ythdf2, Cables1, Srl, Pcdhgc4, Nup35, Tmem131, B9d1,
Kmt5c, Jak1, Tarbp2, Crim1, Rfx1, Matcap1, Tmod3, Emc10, Ccdc183, Vwa8, Zbtb35, Osbpl6, Dnpep, Vpreb1a, Tmem35a, Cdkn3, Mrpl1, Serpinb6a, Ubxn11, Kcng1, Eif4ebp2, Cfap97, Tgfb1, Zfp280c, Skp2,
Aph1c, Trpm8, Fam131a, Shisa9, Eepd1, Mrpl53, Dnai3, Arhgef18, Rpl35a, Zmat4, Fam199x, Eif3h, Vps52, Lrrfip1, Ube4a, Zpld2, Cpap, Skp1, Acbd3, Pgm5, Ggnbp1, Nus1, Irag1, Ranbp1, Rapgef6,
Adprm, Or10g1, Abtb2, Smim19, Slc27a2, Clip3, Cox5a, Hspb7, Ctdp1, Eif1, Vkorc1, Aknad1, Hoxa2, Vmn2r130, Csnk1g1, Usp47, Oga, Zfp72, Tor1aip1, Inpp1, Zdhhc16, Rev1, Dipk2a, Vim, Slc5a9,
Prpf31, Or4c10b, 2610318N02Rik, Atic, Tcf25, Gm4791, Tfb1m, Stard5, Flcn, Slco3a1, Arpp21, Tdh, Fgd1, Ncln, Tnfaip8l3, Gdap1l1, Rabgap1, Cbarp, Ypel5, Cyren, H2-M10.5, Ap5b1, Ift81, Fut9, Ccdc38,
Fsbp, Spred2, Zfp809, Crmp1, Epb41, Lonrf2, Lysmd1, Amdhd2, Exd1, Slc28a2, Tmem219, Cdkal1, Phf5a, Psmd2, Hgd, Exd2, Pgap3, Sack1h, Chkb, Cog8, Pcyox1, Atp6ap2, Ctnna2, Yif1b, Gm28374,
Parva, Zfp532, Sinhcaf, Rassf2, Parp11, Asxl1, Dnajc10, Herc2, Coq3, Hsf1, Adpgk, Nubp1, Sult2a8, Zfp945, Lekr1, Tmem63b, Golph3, Slc13a5, Crnkl1, Ppfia1, Cfap184, Klhdc9, Eif4enif1, Map7d2, Kif6,
Ap1b1, Zfp287, Dcps, Ntpcr, Lrrtm3, Prtg, Nr2c2ap, Tubgcp6, Bsdc1, Hunk, Zfp957, Yipf5, Rad54b, Smurf2, Setd6, Myrfl, Esyt2, Zfp729b, Lrrc28, Tmem270, Sdc2, Srp68, Gpd2, Agbl5, Slc45a1,
Gm10642, Acyp1, Atrip, Slc39a8, Pcbp4, Hsd3b4, Ogg1, Tdrd7, Cbln2, Peli1, 2310003L06Rik, Dennd2b, Kcnh2, Spred3, Nemp2, Cttnbp2nl, Msl2, Asb1, Pdxdc1, Aldh16a1, Pyroxd1, Ccar1, Asic4, Clta, Nudt3,
Ptgr2, Cerkl, 2310057M21Rik, Eif3b, Cfap46, Sugt1, Alox5, Ccdc73, Elp1, Mrps16, F8a, Nubp2, Prkcsh, Serpini1, Dmap1, Zbtb5, Scyl3, Pick1, Dcaf12, Cdc42bpb, Dock4, Map3k3, Zfp369, Slc2a1, H2bc14,
Otud6b, Ppp1r15b, Rab9b, Ppm1a, Atp10d, Lingo2, Mcoln2, Vezt, Rab28, B230307C23Rik, Pex1, Csmd3, Or4k40, Ercc6l2, Jade2, Meaf6, Apol11a, Mrps12, A1bg, Mosmo, Gm28305, Hps1, Trav10n, Acp5, Pcdh1,
Rpain, Zfp960, Ankdd1b, Bambi, Sct, Tgds, Cox6b2, Irf3, Zfp764, Prlr, Taf11, Nek8, Scn8a, Tmem35b, Tsfm, Zdhhc3, Smap1, Pros1, Chsy1, Ptpru, Pwwp3a, Faap20, Usp2, Muc21, Thap3,
Gm20449, Khk, Kcnb2, Degs1, Hip1r, Clnk, Dtl, Zcrb1, Nat8f4, Cdca8, Pfkfb3, Ttll7, Ndufs8, Cul7, Cntnap5c, Abhd14a, Bcl2l13, St14, Ext1, Casr, Ssc4d, Cnpy2, Tcf12, Zfyve16, Ddhd1,
Taf8, Cxxc1, Csrp3, Dok5, Ccdc124, Septin7, Pitpnm3, Sprr2e, Ifitm2, Fam76b, Bmpr2, Sfswap, Gm11168, Uba2, Nras, Mbip, Lbx1, Or12d13, Paxip1, Rnf4, Zbtb10, Snx12, Gab2, Spindoc, Foxn2,
Gm20695, Pwwp2a, Xpo6, Aamp, Trpm2, Cfap20, Slc5a5, Nuak1, Llgl1, Rpl10, Cmah, Cer1, Pds5b, Mmut, Cped1, Psme1, Dnajc9, Psd4, Plcl1, Rimbp2, Kctd4, Dnajc1, Amy1, Rasgef1b, Nup54,
Rbbp4, Cnrip1, Paics, Asnsd1, Haus6, Tap1, Myh9, Igkv1-131, Tedc1, Trpv2, Tmem45a, Nlrp4a, Usp35, Ms4a6d, Nat9, Calr, Rxrg, Smad7, Scly, Ccdc33, Nsmaf, Acads, Rsad2, Elk1, Map3k19,
Map6, Atf5, Pum3, Mccc2, Med13, Trhde, Brinp3, Stard8, Lrrc24, Umodl1, Cyp4f15, Nol11, Phf14, St8sia3, Lpp, Elmo2, H2-Q7, Limd2, Mtfr1l, Alg2, Iba57, Tspan31, Gjd4, Nudt16l1, Nemf,
Epha6, Aggf1, Irf8, Cyp2c50, Fgfr3, Zfp579, Muc1, Elmod2, Nrn1, Sstr4, Cep170, Naglu, Man1b1, Rock1, Sipa1l3, Zfp395, Hsd17b7, Dnajc5, Gm1123, Nsmce3, Vsig1, Pcgf6, Maml2, Rif1, Ankrd60,
Ttc16, Mplkip, Ftl1-ps1, Zfyve1, Ro60, Lig1, Or2t44, Havcr1, Reep4, Or10s1, Nr4a3, Efhb, Ccdc77, Tchp, Six2, Rfc4, Tnrc6c, Add2, Acaa1b, Sema3b, Atp2a3, Lratd2, Thoc1, Crtc2, Asf1b,
Ap2b1, Catspere2, Mbd4, Plod3, Klhl35, Atp8a2, Marcks, Calm2, Samtor, Neil1, Hacd2, Arb2a, Gm21954, Mapkapk3, Ube3b, Anxa4, Cep76, Alpl, H2ac7, Snupn, Flt3l, Akap13, Tmem161a, Ppp1r14c, Mctp1,
Myadm, Chd2, Ppp1r3c, Rnd3, Ostf1, Actl6b, Gchfr, Abcc10, Slc18a1, Ptprn, Sgsm2, Speer2, AW146154, Igsf10, Abl2, Eif4a2, Stk4, Cotl1, Fzd5, Vcpip1, Pja2, Tm9sf1, Cemip, Ifnar2, Tirap,
Cep131, Mafa, Gas1, Dmrt2, Mrpl18, Slc16a14, Rpl23, Ccny, Gzf1, Tti2, Tpk1, Ap3m2, Rab1b, Psmd4, Asb4, Mrpl37, D16Ertd472e, Asb15, St7l, Ube2l3, Nfkbil1, Igfbp2, Baiap2, Igkv17-121, Rbpj,
Setd7, Serbp1, Fsip1, Klhl28, Trp53i11, Slc25a17, Tuba4a, Trappc8, Tsc22d4, Nrep, Insm2, Lrp2, Dnajc24, Ash1l, Shank2, Pex6, Spring1, Defb42, Ubxn7, Ube2f, Rpl6, Poc1b, Prdx1, Cmip, H1f1,
Tmem165, Dusp6, Uts2b, Psmc5, Skida1, Gm3727, Socs4, Atf6, Tle4, Mvk, Sap30, Ndufb9, Nrxn3, Tapt1, Spsb4, Dbf4, Ice2, Fbxl9, Stk26, Senp2, Ndrg3, Zfp948, Ggact, Bcl2l11, Fgd3,
Kcnip3, Pzp2, Pcnt, Azin2, Gpank1, Arih1, Dmtf1, Zfp959, Ptk2, Septin2, Tnpo1, Smyd2, Lrrc20, Or5m10b, Fkbp1a, Cab39l, Ints4, Gm4707, Zswim3, Dpp3, Armcx1, Lamtor1, Derl2, Phka2, Plekhd1,
Lmtk3, Vill, Bbs1, Tbrg1, Snapc5, Whr1, Eml6, Emc1, Hecw2, Kctd7, Loricrin, Svs4, Mrpl35, Plekhm1, Cyth2, Faf1, Hic2, Mrps18c, Pom121, St3gal4, Rpa3, Pdcd5, Gabrr3, Pafah1b3, Gfpt2,
Mcee, Dennd5a, Rbm15b, Oxsm, Trit1, 2010109A12Rik, Gm9776, Mettl3, Kiss1r, Rps12, Ldb2, Rmdn3, Snrpd2, Ddb2, Uqcc1, Ttn, Zcchc17, 4930550C14Rik, Ipo4, Ppm1g, Psen2, Agbl4, Ankrd10, Alox12e, Syndig1l,
Aire, Tspoap1, Tiam1, Antkmt, Kctd5, Ccdc146, Grik5, Cnbp, Tpp1, Bag5, Rxfp2, Arxes1, Deptor, Tbca, Adam8, Anks1b, Gbp2b, Gpr85, Kdm6a, Lep, Fzd2, Mto1, Shld1, Smchd1, Stard9,
Or51l14, Eftud2, Slc13a4, Batf2, Itm2c, Snx25, Dock2, Erbin, Rad51ap2, Ptp4a3, Tubb5, Tesmin, Cops7b, Acrbp, Snrnp40, Pnpt1, Gbf1, Haus2, Birc5, Arf4, Cbx8, Cpne9, Ugt2b36, Pou1f1, Blcap,
Cyp2c37, 4933408J17Rik, Auh, Itgb3bp, Zfp617, Usp53, Fosb, Wbp11, Dhx9, Specc1l, Arrdc4, Rufy2, Rab23, Dph3, Slc39a11, Thbs3, Hjurp, Rnasel, Akirin1, Rps15, Vcf1, Stk11ip, Tac1, Htr2c, Mms19,
Mmaa, Tmem101, Tfe3, Tprn, Pidd1, Rnd2, Polr2h, Nudc, Fcf1, Papola, Lpcat4, Tmem115, Ing4, Lrrc17, Slc17a8, Cacna2d2, Hpse, Hspa4l, Naa16, Msantd3, Dph7, Abtb3, Atp5f1c, Apex1, Zfp983,
Or5g9, Myo10, Naxe, Hook3, Nfia, Nars1, Alg13, Atad5, Sdc3, Grip2, Rfk, Jade1, Enkur, Myt1l, Mettl8, Cops5, Ccdc187, Trp53bp2, Dusp4, Exosc4, Or4c52, D7Ertd443e, Rnf222, Rasef, Ndufs4,
Myl12a, Usp5, Dipk1b, Xrcc1, Stambp, Tmem97, Actl9, Sox11, Bloc1s3, Bmper, Rhd, Arpin, Pip5k1c, Nup214, Kif18b, Rfxank, Nxpe3, Kif11, Glrx5, 2210418O10Rik, Samd10, Slc60a2a, Ccnt1, Poc1a, Med25,
Lrch4, Btf3l4, Faiml, Prkacb, Anapc5, Ubp1, Rad21, Ntf3, Safb, Stag1, Plscr1, Rpl8, Myo9b, Or2av9, Mydgf, Diaph3, Nfxl1, Arfgef3, Garin5a, Trp53inp1, Kcnd2, Lmnb1, Bdh1, Mrpl51, Coxfa4,
Slco1a6, Trim62, Or5d46, Cog5, Rbm33, Ccdc138, Trp53rka, Gin1, Pdpr, Olfm3, 5730596B20Rik, Lamp1, Hyou1, R3hcc1l, Klc1, Asns, Tmem167, Igsf8, Cracd, U2af1l4, Osbp, Slc35f1, Adnp, Sass6, Lefty2,
Or4c108, Smpdl3a, Gabbr2, Hoxa10, Fpgt, Gne, Prdm10, Strip1, Arhgap22, A730015C16Rik, Rack1, Abtb1, Arl15, Sco2, Mea1, Zswim2, Luc7l, Gadd45g, Dennd2d, Trappc10, Skil, Mss51, Tesk2, Akt3, Inip,
Hspg2, Coro2a, Rpl27a, Sf3b1, Rrp1, Tmem240, Knstrn, 4930503L19Rik, Rnf187, Cops3, Foxm1, Cmbl, Tor2a, Ranbp2, Ankrd40, Scrib, Ppp2r5e, Asic1, Abhd11, Gm14325, Grin1, Acap1, Epn3, Acsf2, Ddx19b,
Spata31f3, Fbxo9, Robo2, Camk2d, Nqo2, Fadd, Snap91, Phax, Slc5a10, Setd3, Poli, Rbm14, Klhl34, Efcab7, Dcaf7, Tln1, Eif2s1, Usp43, Cxcl5, Pou6f2, Atp2c1, Pitpnm1, Impdh2, Ugt1a5, Depdc1a,
Ercc1, Dtwd2, Mylk3, Smg5, Styk1, Impact, Cttnbp2, Golim4, Gxylt2, Saal1, Susd6, Ston2, Thoc2l, Psmb3, Dctn1, Hmgb1, Tmem126a, Mbnl3, Ube2m, Slc68a1, Fbxl5, Anapc16, Olig2, Pde1a, Ppp1r16a,
Fbxw9, Mvb12b, Tent4a, Slc43a2, Ylpm1, Ccdc60, Zdhhc20, Ptpn13, Ttc27, Klhdc8b, Psma6, Arid5b, Upp2, Noxred1, Tgfbrap1, Tpm4, Hnrnph3, Kansl1l, Traj39, Degs1l, Nme2, Slc4a7, Btbd9, Bmp6, Insr,
Kpna2, Tcf3, Samd12, Phpt1, Psph, Lrrc4c, Or5an11, Cacybp, Mtx1, Gaa, Sh2b1, Zfp316, Map7d1, Dlgap5, Cbln1, Ascc2, Pacs2, Tut1, Arcn1, Nit2, Steap1, Lztfl1, Gm10267, Mas1, Cabin1,
Sike1, Gm10306, Siah3, Epm2aip1, Spink10, Ntng2, Myo7a, Crls1, Prrt1, L3mbtl3, Dnajc7, Gm49948, Zmynd8, Vrk1, Nfyc, Mgat1, Vapb, Cox15, Naa38, Zfp534, Pcna, Cox7a2, Rad9b, Ift74, Pcdhga8,
Stoml2, Cep152, Dact3, Veph1, Sh3pxd2b, Ifnar1, Spata13, Rhag, Coq4, Nxf1, Trmt44, Iqsec3, Fam216a, Clec4f, Vwc2l, Bod1, Slit3, 2310022A10Rik, Plekhg1, Mettl15, Grhl2, Nktr, Alpk1, Pcdhb20, Ndufv3,
Mrps25, Ccdc47, Tspan14, Adat2, Pdzd8, Smg7, Prkcb, Gpr39, Hif1an, Spag1, Pygb, Fbxw7, Zfp692, Rsrc1, Gda, Nek11, Emc7, Phykpl, Prol1, Hectd1, Prrg2, Epb41l4b, Brd4, Stil, Krtap24-1,
Rnf6, Tmem33, Gltp, Slc38a1, Cdc42ep3, Trak2, Traj9, Tomm40, Dnhd1, Smarcd1, Shisa5, Nsmce1, Tdp1, Smarca4, Rhoa, Slc35b1, Mbnl1, Htr3b, Tufm, Nova1, Stat3, Bola1, Cln3, Uhrf1, Snx32,
Eif3d, Gria2, Uhrf2, Cpn1, Scand1, Zfp397, Eef1b2, Cx3cl1, Tulp3, Rbmx, Lvrn, Mbd3, Dap3, C8a, Saxo6, Tmem184c, Med26, Sppl2b, Ccdc141, Zbtb22, Zfp28, Fam222b, Trp53bp1, Pttg1ip, Tatdn3,
Gnl2, Ak2, Or5ak4, Brd3, Tbc1d4, Tpm3, Ypel4, Cog3, Rasa2, Tyw1, Atp1b2, Nr4a1, Tppp, Il17rd, Odr4, Dpp4, Rplp1, Orc5, Jmjd6, Pum1, Klf11, Uxt, Vps8, Cops6, Frmd4a,
Pbx3, Ube2e1, Zfp930, Coa8, Kif3b, Fam53b, Lrsam1, Aatk, Strip2, Mrps23, Xndc1, Nmnat3, Cmc4, Zbtb12, Fam149b, Zfp738, Iqsec1, Mta3, Gm11146, Sgpp1, Rpl22l1, Hint2, Csde1, Marchf8, Ube2b,
Apcs, Cacna2d3, E030025P04Rik, Efcab8, Aif1l, Csnk1g3, Rhobtb3, Prrc2c, Arl6ip5, Dvl1, Zfp748, Cops2, Rbm26, Ndufa6, Tpi1, Mdm2, Meis2, Anapc10, Nudt22, Map1lc3b, Yju2b, Clasp2, Pced1b, Dixdc1, Cdc25c,
Gsx1, Mrps22, Zfp661, Tshz1, Fnbp1, Npdc1, Atp5pb, Rps19, Adam18, Pigp, Srgap3, Ddx39a, Nudt19, Zfp987, Atg9b, Ranbp9, Pdcd4, Ryr3, Api5, Thnsl1, Rdx, Pid1, Gapdhrt, Pdzd2, Kcna1,
Cdh6, Zfp706, Dnm1l, Fkbp9, Bhlhe41, Hoxb7, Gm28434, Isoc2a, Mlxip, Dcaf15, Spag6, H2bc22, A3galt2, Nipsnap2, Lck, Thy1, Hvcn1, Mri1, Tmbim4, Uspl1, Lin37, Hlx, Adarb1, Nell2, Zng1,
Rmi1, Ado, Yif1a, Ascc1, Psme3, Gpr137, Nicn1, Npr2, Rilpl1, Myg1, H2bc12, Rcan2, Nrarp, Ptgr3, Bbs9, Apob, Ppp4r3b, Gng2, Kcnk18, Ythdc2, Trav14d-3-dv8, Lrp6, Sema6b, Cfap61, Hnrnpk,
Cd70, Frem1, Arv1, Syne2, Taf13, Tead2, Cmss1, Mro, E4f1, Ppp3r1, Gnl1, Acox2, Tmem121b, Rasa3, Elp4, Endov, Grk4, Trim67, Khdc4, Dcp1b, Atp6v0a2, Kcnt2, Dstyk, Depdc1b, Tmem248,
Vps29, Ak1, Tmed8, Cripto, Dpy19l2, Clns1a, Dpysl2, Fbxo42, Spns2, Recql5, Xiap, Dnai7, Mzf1, A930002H24Rik, Usf2, Ttc38, Gtf2h1, Fbxo31, Akt2, Kcnk13, Hsbp1, Unc119b, Grik2, Il23a, Ptger4,
Timm10, Mrps17, Tff3, Cdk9, Calcoco1, Ube2j1, Gid8, Unc45b, Gsk3a, Acot8, Cpe, Mb, Ermardl1, Lancl1, 9430015G10Rik, Mtg1, Psmd13, Rnf220, Gigyf2, Galnt17, Cckar, Slc25a4, Slc25a25, Htra2, Kctd9,
Lzts2, Ugcg, Hint1, Rpl7a, Plcxd2, Psap, Gstt3, Suv39h1, Cks1b, Add3, Tmed10, Necap2, Arl4c, Hipk3, Arl1, Dhx16, Dpysl3, Notch4, Shld2, Metap2, Bud13, Fpr1, Dnmt1, Ccdc137, Arid1b,
2210016L21Rik, Ccna1, Kdm1b, Ccdc71l, Uhmk1, Atg101, Srm, Cacna2d4, Akt1, Adh6b, Lmbrd1, Kif23, Tatdn1, Racgap1, Phf20, Pfn3, Vmn1r184, Sf3b3, Ikbkg, Hps3, Ramac, Zpbp2, Lrrc75a, Gorasp1, Ramacl,
Ptk7, Snx4, Ankrd34a, Ppp2r1a, Zfp985, Lrrc58, P2rx3, Zfp618, Myo1b, Suds3, Rgs14, Vbp1, Slc33a2, Mims1, Cebpz, Phlda3, Ufc1, Tgfb3, Heatr3, Bop1, Rreb1, Ppfia3, Nup43, Cfap91, Gm10719,
Actn2, Usp38, Bco1, Hoxd9, Med13l, Eif3a, Tecta, Msto1, Odf2, Zfp148, Tcerg1l, Grep1, Nyap2, Agpat1, Lgr4, Epb41l4a, Gamt, Ankrd27, Mat2b, Clk2, Tox, Tex10, Rbp3, Or10x4, A730061H03Rik,
Trappc14, Otop1, Pemt, Zbtb26, Angel2, Ighv8-12, Bbs10, Nyap1, Cnih4, Rsbn1, Plgrkt, Chrna2, Gatd1, Pik3cb, Wdr31, Add1, Ccnl2, Dusp7, Ccser2, Ubtd1, Iffo1, Dusp26, Nkiras2, Pinlyp, Ly6e,
Ska3, Dhrs7b, Rtl6, Eif2b2, Igkv8-16, Sbf1, Ist1, Slco4a1, Upf2, Rnf113a1, Iqank1, Slc37a2, Irf2bp2, Ddx19a, Spsb1, Glmp, Raph1, Sos2, Atg5lrt, Scfd1, Syde2, Tmem130, U2surp, Kit, Cep41,
Slc4a1ap, Hyal4, Fkbp5, Capza2, Smim17, Kmt2b, Hnrnpu, Slc6a20a, Chst1, Niban2, P3r3urf, Cntn6, Fut4, Klhl20, Aldh1a7, Mnt, Vat1l, Sh3bp5, Ywhah, Lrrc45, Dr1, Mrpl15, Atp8b4, Plin2, Pcnx3,
Wdr89, Uba1, Ddx59, G0s2, Lce1g, Jrkl, Meis1, Or8h10, Sulf1, Fpgs, Cyp4f40, Rpl15, Rnf34, Slc23a3, Dennd2a, Tbck, Tex21, Ipo7, Cpsf3, Rab38, Gli2, Tpd52l2, Txndc5, Plekhj1, Tapbp,
Flywch2, Slc8a3, Mcm3ap, Acacb, Mknk1, Ninj2, Large1, Lrrc23, P3h1, Ccdc163, Or5ac25, Nmt1, Ankle2, Emb, Nucb1, Rasgrf2, Atg3, Mtnd2, Efr3a, Cacfd1, Ttc21b, Bnip2, Klhl18, Fbxo46, Ddx46,
Lgals8, Pilrb2, Lrpprc, Btg2, Gsdma, Slc6a8, Mad2l1, Ddx27, Mcm10, Stag3, Bhmt2, Fzd7, Map7d3, Psma7, Vstm2l, Emsy, Pmpcb, Zfp949, Calr4, Tpcn1, Cmc1, Dync1i2, Cox14, Pycr1, Pcdhb9,
Ikbip, Cep85, Pcdha1, Rasl2-9, Erich5, Cggbp1, Med17, Gon7, Cnot2, Kif18a, Ces2c, Utp6, Setd5, Rbm34, Hira, Gm28051, Klhl36, Coq8a, Evi5l, Tmem222, Mycbp2, Arpc3, Hdac6, Gstz1, BC025920,
Pcbp1, C130050O18Rik, Iglv3, Mdh1, Ccdc93, Zfp110, Ankrd34c, Tmem25, Myo5b, Ywhae, Nes, Gtf2i, Medag, Nfs1, Zfyve28, Adgrv1, Eif2a, Il17rc, Ifnlr1, Slc41a1, Serinc4, Olfm2, Septin9, Lpo, Zscan26,
Fgfr2, Zfp593, Zcwpw1, Gdf3, Snx27, Tspyl3, Heatr5b, Inpp4b, Ccl24, Arid4b, Eif3f, Nkx2-2, Chst12, Mllt10, Slc6a13, Ppp1r10, Sorl1, Mtfmt, Hoxb4, Olfml2a, Nop53, Tbc1d15, Pip4k2b, Msh2, Peds1,
Slc33a1, Csnk1g2, Nr5a1, Map3k9, Akirin2, Zfhx3, Zfp87, Cycs, Zfp580, Tti1, Snrpg, Tlcd2, Apoo, Gm10643, Fau, Rpp38, Areg, Nectin1, Sh2d6, Ciart, Zfp407, Sppl3, Fbxl6, Aqp9, 3300002I08Rik,
Cebpa, Bhmt, Ppp2r5c, Nrtn, Zfp26, Abcd3, Rce1, Spata2, Nop58, Trnp1, Ralgps2, Plpp7, Sowahd, Rpl28, Mtmr3, Dpp6, Ino80e, Ocel1, Stat6, Ndufaf5, Cdk5rap1, Focad, Eno3, Kcnmb4, Cntd1,
Mme, Qtman, Hes5, Dctn6, Fam131b, Scnm1, Hnf4a, Polr3g, Nipsnap3b, Tmem132b, Mcph1, Il4i1, Kctd18, Svop, Ruvbl1, Mief2, Bptf, Khdrbs1, Rchy1, Hlf, Dnaaf2, Cdc45, Igfbp7, Gpi1, Rpl32,
Ubr1, Pag1, Dtx1, Spg11, Garem2, Actr6, Gal3st3, Ptrh1, Etv4, Zfp143, Agtr1a, Arhgap24, Hsph1, Dnm2, Ubiad1, Or52d13, Wnk2, Mak16, Smc2, Scoc, Tmsb10, Phf12, Cap2, Gimd1, Slc29a1,
Nbeal1, Krtcap2, Rbm12b2, H2ac12, Zfp608, Dbi, Hoxb9, Snapc1, Cog2, Mcoln1, Dusp10, Fubp3, Cacna1e, Asic3, Abcf3, Slc14a2, Uba3, Pnisr, Pcmtd2, Ube2q2, Man1c1, Ube2a, Lrrn3, Apbb2, Cnot9,
Larp4, Slc16a10, Akap8, Ccdc160, Pelo, Nol6, Sos1, Tmem50b, Dclre1b, Zfp668, Rpp30, Ccdc157, Dcun1d3, Prpf4b, Or2n1c, Zfp455, Pcsk1n, Tfcp2, Ttc5, Impa1, Siglece, Ttc4, Stradb, Brap, Pbrm1,
Dhx40, Sidt1, Cdhr18, Cdc37, Phactr2, Atf2, Phldb2, Map4k3, Supt3, Brms1, Zmym4, Zc3h6, Ablim1, Ehbp1, Rusc2, Gad2, Sec24a, Socs6, Sema3d, Klhl5, Gm11175, Gm15446, Scg2, Rps23, Rsrp1,
Enho, Mgll, Egr2, Ca11, Rps17, Supt7l, Rogdi, Rrbp1, Mef2b, Dock9, V1rd18, Cdkn1a, Selenoo, Plekho1, Tigar, Fggy, Grin2b, Sbk1, Tmem229b, Gabpa, Tedc2, Wdr46, Dst, Stmn1, Ube3a,
Ppif, Atf3, Rps29, Lcor, Zim1, Phox2a, Prr3, Dusp13, Atp23, Mmadhc, Lrp12, Kiaa0895, Polr1has, Gm26938, Cct2, Pias4, Uchl3, Zranb3, Dock7, Itgad, Sp8, Ddr1, Or3a1b, Fkbp7, Gm11084,
Setmar, Slc25a3, Onecut1, Tpm2, Adgrb1, Cct6b, Ndufs1, Dlk1, Ly6g6c, Tnrc6b, N4bp2l2, Nono, Bace1, Gnl3, Ush2a, Tbp, Gatad1, Alk, Prr23a3, Atp10a, Cdk5, Rps16, Lrrfip2, Tmem170, Kdg4,
Rab9, Or8k18, Tmed1, Selenot, Fbn1, Katnip, Mtmr14, Zfp882, Aldoa, Emc6, Sec22c, Pld3, Cenpk, Tmem72, As3mt, 5530401A14Rik, Rpl18a, Sepsecs, H2aj, Rbm3, Wdr45b, Qtrt2, Chmp6, Zfp990, Plau,
Anapc13, Gtf2f2, Ddx1, Cd164, Ubr4, Ocrl, Tmx4, Map3k10, Pdlim4, Nmrk1, Clcn1, Rapgef4, Eme2, Pramel25, Ninl, Uox, Marf1, Kcnip4, Diaph1, Fam81a, Zfp637, Ccdc167, Rpusd1, Hspa9, Rps4x,
Pus10, Tnik, Pou4f1, Vcl, Gsdmd, Hibch, Nae1, Atxn2, BC030500, Rpsa, Becn1, Golm2, Pld5, Egln1, Zkscan17, Gm20390, Snx22, Fbxw4, Prkdc, Rab34, Haus1, Zfp777, Gfra1, Nbn, Blvra,
Lamtor3, Bpnt2, Gnao1, Dnase2a, Sarm1, Mga, Rsrc2, Rab7b, Moxd1, Nploc4, Mcoln3, Maff, Yaf2, Dennd1a, Slc46a1, Pcsk2, Rgs6, Ubald2, Fgf20, Ski, Mynn, Cnnm3, Ubxn1, Exosc5, Rhpn2,
Pdk1, Rara, Suclg1, Nelfcd, P4hb, Insig1, Grk2, Airim, Samd15, Akap5, Wfdc17, Nol8, Ksr2, Pcdhb10, Trim14, Nup107, Igf2, Zswim4, Emc3, Xpo4, Mlec, Ropn1, Polr2e, Atr, Lipi,
Dctn2, Mtmr10, Kcnj12, Npy6r, Mocs2, Dhx8, Chst10, Clcn6, Csn3, Sack1e, H2ap, Vwa5b2, Sbds, Slc44a2, Pnkp, F8, Eif4a3, Azin1, Alg5, Sdhd, Gtf3c4, Ercc2, Rb1, B4gat1, Tuba1a,
Dnaja3, H2ac8, Ddx3x, Tram2, Rps6kb2, A730071L15Rik, Trh, Ihh, Rnf8, Kbtbd8, Pdxk, Arrdc3, Ntmt1, Zfp442, Nucks1, Ston1, Ndufaf4, Trpc1, Atg16l2, Ipo11, Entrep2, Ppp4r1, Hnrnpdl, Slc25a46, Sec22b,
Akr1b1, Vps25, Vkorc1l1, Apobec1, Atad2b, Jak2, Afg1l, Polr2m, Slc9d1, Cnmd, Vps33a, Lsm11, Noa1, Nt5c1a, Rpl7, Agtpbp1, Lyrm4, Nagpa, Impg2, Lemd3, Hid1, Lama5, Lad1, Dap, Fbxo10,
Atad1, A630073D07Rik, Sptbn4, C2cd4c, Tmem106a, Dusp23, Fgf10, Btnl10, Gm6133, Letmd1, Lsm8, Ric8b, Gla, Cdc50c, Zcchc8, Rnaseh2a, Rpl13a, Myef2, Igkv2-112, Ppih, Igf1, Bax, Sox13, Uvssa, Gstm7,
Fnip2, Srr, Ssx2ip, Ankrd2, Cacna1a, Rtn4, Spata1, Carns1, Ube3d, Snx33, Cep128, Gapdh, Casp8, Vmn2r76, Nphs1, Zfp652, Dohh, Inpp5f, Ccdc177, Spdl1, Napa, Mid1, Tmem119, Ctso, Rbm43,
Mtnd5, P2ry2, Mlycd, Blmh, Wdr4, Smcr8, Slc30a3, Myh10, Atp5mc1, Btbd16, Ggps1, Nsun6, Sdf2l1, Zfp938, Acvr1b, Styxl1, Slc22a12, Gpr107, Zbtb37, Cstdc2, Pde11a, Prkag2, Zfp101, Zfp760, Nob1,
Ssb, Fam13a, Or2t43, Ucp2, Vmn1r180, Arrb1, Nav3, Hipk2, Utp14b, Dtd2, Elob, Trappc11, Sirt6, Herpud2, Serinc3, Pfas, Ppp4r4, Cdkn1b, Coxfa4l3, Hmgxb4, Wdr12, Trim41, Syngr1, Pacrg, Wdr18,
Aimp1, Srpra, Pigm, Cse1l, Mrpl42, Tmem267, Gm21958, Zfp39, Smn1, Efhc1, Mms22l, Rfc2, Zzef1, Mepce, Or14j9, Vcan, Kcnd1, Fkbp3, Ghr, Ctu1, Kdm5c, Arxes2, Or8k20, En2, Afp,
Ahi1, Mrto4, Nlrp9b, Slc25a1, Znhit1, Ube2z, Mphosph9, Prdm5, Ovgp1, Cmtm8, Garre1, Prkra, Ccnd3, Foxj3, Slc44a5, Ascc3, Stpg2, Scmh1, B4galt1, Sptbn2, Tnfrsf9, Alas1, Serpina1d, Btbd17, Fam72a

Transcription factor: Onecut2 (one cut domain, family member 2)
